Organism: Caenorhabditis elegans
Source: Alliance of Genome Resources curated wild-type expression

Genes expressed here (2):
- C09F5.1 (BRICHOS domain-containing protein;BRICHOS domain-containing protein C09F5.1): (Nematoda Life Stage, in situ reporter) PMID:29534049; (larva Ce, in situ reporter) PMID:29534049
- let-756 (Protein let-756): (Nematoda Life Stage, in situ reporter) PMID:15199049

Further genes annotated to more specific terms (81):
ceh-30, ceh-21, ceh-40, srab-12, tbb-4, ceh-39, efhc-1, mdl-1, ceh-89, ceh-88, nas-11, che-2, ptr-10, nmgp-1, ceh-43, hlh-17, tba-9, ceh-41, sulp-2, mapk-15, alr-1, egl-43, inx-13, arrd-4, glt-1,
asic-1, fax-1, ptc-3, ceh-48, ttll-11, pnc-1, ceh-100, vem-1, hlh-13, ace-1, nhr-57, mls-2, nphp-2, octr-1, gpa-18, acr-5, sng-1, flp-12, dop-3, lin-41, cat-2, inx-5, qdpr-1, ceh-44, vab-3,
exc-7, dat-1, arrd-17, lgc-41, trp-4, ceh-38, inx-3, cat-4, atat-2, sin-3, nhr-67, acc-2, cat-1, inx-11, bas-1, unc-9, flp-22, dop-2, nsy-7, zfh-2, unc-47, tsp-17, cle-1, ceh-58, inx-12,
osm-6, ceh-82, ceh-10, tyra-3, ceh-74, nid-1

Structure: cephalic sensillum
sensillum in the head, each with a CEP receptor neuron.
Identifier: WBbt:0006920
Parent terms: is a sensillum
Child terms with annotated genes: cephalic sensillum dorsal left (79); cephalic sensillum dorsal right (80); cephalic sensillum ventral right (77); cephalic sensillum ventral left (76)
